Organism: Mus musculus
Source: miEAA, GO Annotations indirect mature

microRNAs (4):
mmu-miR-26a-5p, mmu-miR-451a, mmu-miR-340-5p, mmu-miR-7b-5p

microRNA set: regulation of protein localization to synapse (GO:1902473)
